# TG(14:1(9Z)/18:1(11Z)/20:2n6)

Organism: Homo sapiens
Source: Harmonizome dataset HMDB Metabolites of Enzymes
Set type: metabolite
Association: protein-metabolite associations by manual literature curation
Measurement: association by literature curation

Genes (34):
- LIPG (lipase G, endothelial type)
- PLB1 (phospholipase B1)
- APOE (apolipoprotein E)
- PNLIPRP1 (pancreatic lipase related protein 1)
- MGLL (monoglyceride lipase)
- CPT1B (carnitine palmitoyltransferase 1B)
- CD36 (CD36 molecule (CD36 blood group))
- DGAT1 (diacylglycerol O-acyltransferase 1)
- MOGAT1 (monoacylglycerol O-acyltransferase 1)
- APOC3 (apolipoprotein C3)
- APOB (apolipoprotein B)
- CETP (cholesteryl ester transfer protein)
- DGAT2 (diacylglycerol O-acyltransferase 2)
- MOGAT2 (monoacylglycerol O-acyltransferase 2)
- P4HB (prolyl 4-hydroxylase subunit beta)
- LIPA (lipase A, lysosomal acid type)
- PNLIPRP2 (pancreatic lipase related protein 2 (gene/pseudogene))
- CES1 (carboxylesterase 1)
- MTTP (microsomal triglyceride transfer protein)
- LIPC (lipase C, hepatic type)
- CPT1A (carnitine palmitoyltransferase 1A)
- CEL (carboxyl ester lipase)
- CPT2 (carnitine palmitoyltransferase 2)
- LIPE (lipase E, hormone sensitive type)
- APOA4 (apolipoprotein A4)
- PNLIP (pancreatic lipase)
- APOA1 (apolipoprotein A1)
- PNPLA4 (patatin like domain 4, phospholipase and triacylglycerol lipase)
- APOA5 (apolipoprotein A5)
- LPL (lipoprotein lipase)
- PNPLA3 (patatin like domain 3, 1-acylglycerol-3-phosphate O-acyltransferase)
- SLC27A1 (solute carrier family 27 member 1)
- LIPF (lipase F, gastric type)
- MOGAT3 (monoacylglycerol O-acyltransferase 3)

Link: http://www.hmdb.ca/metabolites/HMDB47941
